WP_CLOCK_CONTROLLED_AUTOPHAGY_IN_BONE_METABOLISM
Homo sapiens, MSigDB 2026.2.Hs, WikiPathways

Clock controlled autophagy in bone metabolism

Exact source: WP5205

Members (80):
- ATG13 (autophagy related 13)
- CALCA (calcitonin related polypeptide alpha)
- CSF1 (colony stimulating factor 1)
- LRP5 (LDL receptor related protein 5)
- ATG4C (autophagy related 4C cysteine peptidase)
- ATG5 (autophagy related 5)
- VCP (valosin containing protein)
- SP7 (Sp7 transcription factor)
- CTF1 (cardiotrophin 1)
- CLOCK (clock circadian regulator)
- RORB (RAR related orphan receptor B)
- ATG16L1 (autophagy related 16 like 1)
- MAP1LC3B (microtubule associated protein 1 light chain 3 beta)
- NFATC1 (nuclear factor of activated T cells 1)
- HMGB1 (high mobility group box 1)
- BECN1 (beclin 1)
- PTH (parathyroid hormone)
- CHRD (chordin)
- PIK3C3 (phosphatidylinositol 3-kinase catalytic subunit type 3)
- NPAS2 (neuronal PAS domain protein 2)
- EFNB2 (ephrin B2)
- BMP4 (bone morphogenetic protein 4)
- CRY1 (cryptochrome circadian regulator 1)
- AMBRA1 (autophagy and beclin 1 regulator 1)
- ATG7 (autophagy related 7)
- RUNX2 (RUNX family transcription factor 2)
- SERPINF1 (serpin family F member 1)
- MEPE (matrix extracellular phosphoglycoprotein)
- SOST (sclerostin)
- LEP (leptin)
- TRAP1 (TNF receptor associated protein 1)
- BMPR2 (bone morphogenetic protein receptor type 2)
- AKT1 (AKT serine/threonine kinase 1)
- IL6 (interleukin 6)
- SEMA4D (semaphorin 4D)
- BCL2 (BCL2 apoptosis regulator)
- PRKAA2 (protein kinase AMP-activated catalytic subunit alpha 2)
- TRAF6 (TNF receptor associated factor 6)
- ATG10 (autophagy related 10)
- BMAL1 (basic helix-loop-helix ARNT like 1)
- NOTCH1 (notch receptor 1)
- WNT16 (Wnt family member 16)
- WNT5A (Wnt family member 5A)
- SMAD5 (SMAD family member 5)
- TNFRSF11A (TNF receptor superfamily member 11a)
- BMP3 (bone morphogenetic protein 3)
- ARHGAP4 (Rho GTPase activating protein 4)
- MTOR (mechanistic target of rapamycin kinase)
- SMAD1 (SMAD family member 1)
- FYCO1 (FYVE and coiled-coil domain autophagy adaptor 1)
- JAK2 (Janus kinase 2)
- BHLHE41 (basic helix-loop-helix family member e41)
- IGF1 (insulin like growth factor 1)
- BMP6 (bone morphogenetic protein 6)
- RB1CC1 (RB1 inducible coiled-coil 1)
- LAMP2 (lysosome associated membrane protein 2)
- BHLHE40 (basic helix-loop-helix family member e40)
- IL3 (interleukin 3)
- TNFRSF11B (TNF receptor superfamily member 11b)
- SMAD9 (SMAD family member 9)
- DKK1 (dickkopf Wnt signaling pathway inhibitor 1)
- SQSTM1 (sequestosome 1)
- ATG3 (autophagy related 3)
- ULK1 (unc-51 like autophagy activating kinase 1)
- CTSK (cathepsin K)
- NR1D2 (nuclear receptor subfamily 1 group D member 2)
- SEMA3A (semaphorin 3A)
- BMP5 (bone morphogenetic protein 5)
- PLEKHM1 (pleckstrin homology and RUN domain containing M1)
- SMAD4 (SMAD family member 4)
- TNFSF11 (TNF superfamily member 11)
- WNT10B (Wnt family member 10B)
- DRAM2 (DNA damage regulated autophagy modulator 2)
- CTHRC1 (collagen triple helix repeat containing 1)
- TGFB1 (transforming growth factor beta 1)
- ATG12 (autophagy related 12)
- BMP2 (bone morphogenetic protein 2)
- ATG101 (autophagy related 101)
- PER1 (period circadian regulator 1)
- MAP1LC3A (microtubule associated protein 1 light chain 3 alpha)
